Organism: Homo sapiens
Source: Probes & Drugs

Targets (9):
- AMPC: biochemical pActivity 4.0
- CYP2C19 (cytochrome P450 family 2 subfamily C member 19): biochemical pActivity 4.8
- CYP2C9 (cytochrome P450 family 2 subfamily C member 9): biochemical pActivity 5.1
- CYP2D6 (cytochrome P450 family 2 subfamily D member 6 (gene/pseudogene)): biochemical pActivity 5.0
- CYP3A4 (cytochrome P450 family 3 subfamily A member 4): biochemical pActivity 5.4
- IMPA1 (inositol monophosphatase 1): biochemical pActivity 6.7
- LMNA (lamin A/C): biochemical pActivity 5.05
- NR1I2 (nuclear receptor subfamily 1 group I member 2): biochemical pActivity 5.89; cellular pActivity 5.68
- TSHR (thyroid stimulating hormone receptor): biochemical pActivity 4.9

Compound: FAMPROFAZONE
